DGIdb Drug Targets 2026
Organism: Homo sapiens
Source: Harmonizome
Sets of proteins targeted by drugs by data aggregation

F2L-[125I]TYR: FPR3
FRUCTOSE: KHK, FHIT
  A ketohexose that is an isomer of glucose. (Chemical Entities of Biological Interest Ontology, CHEBI_28757)
CERTOLIZUMAB: TNF
PFI-3: PBRM1, SMARCA4
GLUCAGON: GCGR
DOLASETRON MESYLATE: KCNQ1, HTR3A
PKR-A: PROKR2
(S)-XY-05: TIPARP
EFATUTAZONE: PPARG
MK-0767: PPARA, PPARG
LENALIDOMIDE HYDROCHLORIDE MONOHYDRATE: DDB1, CUL4A, RBX1, CRBN
COMPOUND 18N [PMID: 34382802]: SLC16A3
COMPOUND 30 [PMID: 22902653]: TESK1, TESK2, LIMK2, LIMK1
BULEVIRTIDE ACETATE: SLC10A1
TRPV6 INHIBITOR CIS-22u2009A: TRPV6
SAFINAMIDE MESYLATE: MAOB
[125I]TYR7-SST3-ODN-8: SSTR3
HER2 ECD+TM VIRUS-LIKE REPLICON PARTICLES VACCINE AVX901: ERBB2
OSPA LIPOPROTEIN: CD22
UMECLIDINIUM BROMIDE/VILANTEROL: CYP2D6
INHIBITOR E4: SLC6A19
APILIMOD MESYLATE: PIKFYVE
MS049: PRMT8, PRMT6, CARM1
ESCITALOPRAM OXALATE: SLC6A4, KDM4A
PENTOLINIUM TARTRATE: CHRNB4, CHRNA3
  The bitartrate salt of pentolinium. (Chemical Entities of Biological Interest Ontology, CHEBI_55326)
DEXTROTHYROXINE: THRA, THRB, CYP2C9
PHYTOSPHINGOSINE 1-PHOSPHATE: S1PR4
  A phosphosphingolipid that is phytosphingosine bearing a phospho group at position 1. (Chemical Entities of Biological Interest Ontology, CHEBI_46970)
[125I]CX3CL1 (HUMAN): CX3CR1
THEAFLAVIN-3′-O-GALLATE: TAS2R39
D-TRYPTOPHAN: HCAR3, RGS4, HTT
  The D-enantiomer of tryptophan. (Chemical Entities of Biological Interest Ontology, CHEBI_16296)
